Organism: Caenorhabditis elegans
Source: Gene Ontology annotations
Aspect: biological process
Evidence codes: IDA direct assay; IGI genetic interaction; IMP mutant phenotype

Genes annotated directly (15):
- ect-2 (Protein ECT2): involved in, IMP PMID:17848508
- ham-1 (Stork-head box protein ham-1): involved in, IMP PMID:8951066
- lin-18 (Inactive tyrosine-protein kinase RYK): involved in, IGI with lin-17 PMID:15649465; IMP PMID:15649465
- lit-1 (Serine/threonine kinase NLK): involved in, IMP PMID:10391246; IMP PMID:15020416
- mbk-2 (Dual specificity tyrosine-phosphorylation-regulated kinase mbk-2): involved in, IMP PMID:12967564
- mes-1 (Protein mes-1): involved in, IMP PMID:11003841
- mom-1 (Protein-serine O-palmitoleoyltransferase porcupine): involved in, IMP PMID:10391246
- mom-2 (Protein mom-2): involved in, IMP PMID:10391246
- mom-4 (Mitogen-activated protein kinase kinase kinase mom-4): involved in, IMP PMID:10391246
- nmy-2 (Myosin-11): involved in, IDA (part of asymmetric neuroblast division) PMID:20929735
- par-1 (Serine/threonine-protein kinase par-1): involved in, IMP PMID:11830574
- par-4 (Serine/threonine-protein kinase par-4): involved in, IMP PMID:10704392
- par-5 (14-3-3 domain-containing protein;14-3-3-like protein 1): involved in, IMP PMID:11784094
- rga-3 (Rho-GAP domain-containing protein): involved in, IGI with rga-4 PMID:17848508
- wrm-1 (Armadillo repeat-containing protein wrm-1): involved in, IMP PMID:15020416

GO term: asymmetric protein localization involved in cell fate determination
Any process in which a protein is transported to, or maintained in, a specific asymmetric distribution, resulting in the formation of daughter cells of different types.
Identifier: GO:0045167
Synonyms: asymmetric protein localisation involved in cell fate determination; asymmetric protein localization involved in cell fate commitment; asymmetric protein localization resulting in cell fate commitment; cell fate commitment, asymmetric protein localization
Parent terms: is a intracellular protein localization; part of cell fate determination
